Organism: Danio rerio
Source: Alliance of Genome Resources curated wild-type expression
Aspect: zebrafish anatomy

Genes expressed here (1):
- dkk1b (dickkopf WNT signaling pathway inhibitor 1b): (Larval:Day 6, RNA in situ) PMID:25339911

Structure: replacement  tooth 3V
Ceratobranchial 5 tooth which is posterior to tooth 2V and anterior to tooth 4V in the ventral tooth row. This tooth develops from the dental epithelium  at the position of  primary tooth 3V.
Identifier: ZFA:0005854
Parent terms: is a ceratobranchial 5 replacement  tooth; part of ventral tooth row
